ESRRA
Homo sapiens, Harmonizome dataset ENCODE Transcription Factor Targets

estrogen-related receptor alpha. The protein encoded by this gene is a nuclear receptor that is closely related to the estrogen receptor. This protein acts as a site-specific transcription regulator and has been also shown to interact with estrogen and the transcripton factor TFIIB by direct protein-protein contact. The binding and regulatory activities of this protein have been demonstrated in the regulation of a variety of genes including lactoferrin, osteopontin, medium-chain acyl coenzyme A dehydrogenase (MCAD) and thyroid hormone receptor genes. A processed pseudogene of ESRRA is located on chromosome 13q12.1. Alternatively spliced transcript variants have been found for this gene. [provided by RefSeq, Sep 2013] (NCBI Entrez Gene Database, 2101)

Link: http://www.ncbi.nlm.nih.gov/gene/2101
Set type: transcription factor
Association: target gene-transcription factor associations by binding of transcription factor near transcription start site of gene
Measurement: transcription factor DNA-binding by ChIP-seq

Genes (987):
AAMP ABCA17P ABCA2 ABCA3 ABCF2 ABHD3 ACAT2 ACO2 ACSF3 ACSS1 ACTMAP ACTN3 ACY1 ADI1 ADNP ADPGK ADPRS ADRM1 AFG3L2 AGAP11 AGMAT AGO1 AGO2 AGT AIFM2
AIMP2 AJM1 AKAP1 AKAP8L AKIRIN1 AKT2 ALG10 ANAPC2 ANGEL1 ANKRD24 ANKRD9 ANO8 ANTKMT AP5S1 API5 APOB APOBEC3C ARFRP1 ARHGAP11B ARL6IP4 ASPSCR1 ATAD3B ATF1 ATF4 ATG4B
ATG4D ATMIN ATP5F1B ATP5F1D ATP5MC3 ATP5ME ATP5MF ATP5MF-PTCD1 ATP5MG ATP5PO ATP6V0B ATP6V0C ATP6V0CP3 ATP9B ATXN7L2 AURKAIP1 B3GALNT2 B4GALT5 B4GALT7 BAMBI BAP1 BAZ1B BET1L BFAR BIRC5
BMS1 BMS1P4 BOLA3 BOLA3-DT BPHL BPTF BRIX1 BRWD1 BRWD1-AS1 BTG1 C10orf88 C11orf68 C16orf86 C1orf159 C1orf174 C21orf58 C8orf33 C9orf163 CA11 CAP1 CAPN15 CAPS2 CARD19 CARMIL2 CARS1
CASKIN2 CATSPERG CBX7 CBX8 CCAR2 CCDC127 CCDC146 CCDC148 CCDC174 CCDC57 CCDC78 CCDC85C CCNA2 CCNE1 CCNL1 CCNL2 CCNT2 CCT4 CD8A CD99L2 CDC25B CDCA3 CDCA5 CDHR2 CDK9
CDT1 CELA2A CELSR3 CEND1 CENPU CEP43 CFAP410 CHCHD10 CHD9 CHKA CHMP4B CHRAC1 CIAO1 CIAO3 CIAPIN1 CIDECP1 CLPB CLPP CLTB CLUH CLYBL CNIH4 CNOT3 CNOT6 COA6
COIL COL9A2 COMTD1 COPS9 COQ9 COX10 COX19 COX4I1 COX5A COX6C COX7C COX8A CPPED1 CPSF1 CPSF3 CRAT CREB3L3 CRIP1 CS CSF3 CSNK1G2 CTDP1 CTNNB1 CTSA CTU1
CTU2 CUL4A CUL7 CWC25 CX3CL1 CYB5A CYB5D2 CYBA CYC1 CYP11A1 CYP4V2 CYTH1 DAP3 DAZAP1 DCAF10 DCAF11 DCP1A DCTPP1 DDOST DDX11L2 DDX39A DDX51 DDX55 DEF6 DEF8
DEPDC5 DGAT1 DGLUCY DHRS12 DIABLO DIP2A DLX2 DNAJA1 DNAJB2 DNAJC11 DNAJC27 DNAJC27-AS1 DNASE1 DNLZ DNMT3A DOT1L DPP8 DPY19L4 DRAP1 DRC8 DSTYK DTYMK DUS1L DUSP2 DXO
DYNLL1 E2F6 EDC4 EEF1D EFNA4 EIF2D EIF3G EIPR1 ELAVL3 EMC1 EMC10 EMC3 EMC4 EMC8 EME2 EMG1 EMX1 ENDOG ENKD1 ENO1 ENO1-AS1 EP400 EPS15 EPS8L2 ESRRA
EXD3 EXOSC4 FABP5P3 FAHD1 FAHD2A FAM131A FAM168B FANCD2 FASN FASTKD1 FASTKD4 FASTKD5 FBXL15 FBXL9P FBXO31 FCER2 FCHO2 FEM1A FEM1B FGD6 FHAD1 FKBP11 FLJ45079 FOXJ3 FOXK2
FRAT2 FRG1 FRS3 FSCN1 GALE GAN GAPDH GARIN5A GATB GATC GATD3 GBA2 GDI2 GFER GFI1B GFUS GGA3 GGNBP2 GH1 GIPR GK GLI4 GLRX3 GLUD1 GNAI2
GOLGA2 GOLGA3 GOT1 GPALPP1 GPCPD1 GPI GPR107 GPR155 GPR179 GPR3 GPT GRSF1 GSK3A GSTCD GSTM4 GTPBP3 GTPBP4 GUSB GUSBP1 GUSBP11 H1-10 H1-10-AS1 H6PD HAAO HADHA
HADHB HAGH HAGHL HCFC1 HDAC1 HDAC11 HDDC2 HEATR5A HECA HECTD1 HES4 HIGD2A HNRNPA1L2 HNRNPAB HPS4 HSD11B2 HSPA6 HSPA9 HUS1 HYAL2 ID2 IFRD2 IFT20 IFT46 IFT70B
IGHMBP2 IL2RB ING1 INKA1 INTS1 INTS10 INTS12 INTS15 IQCE IRF2BP1 ISG20L2 ISOC2 ITFG2 ITGB1BP1 ITPKA JOSD2 JRK JUN JUNB KANSL3 KBTBD2 KBTBD4 KBTBD7 KCNH4 KCTD21
KCTD5 KDM3B KDSR KEAP1 KGD4 KHDRBS3 KLC1 KLHDC9 KLHL24 KMT2A KMT2C KMT2D KMT5A KPTN KXD1 LARP1B LARS1 LARS2 LATS2 LBH LCN8 LCORL LETM1 LIMD1 LINC00235
LINC01547 LINC02875 LINC02908 LINC03040 LMTK2 LOC100128398 LOC100129518 LOC100132352 LOC100505666 LOC100507564 LOC148413 LOC284837 LOC400548 LOC401463 LOC440117 LOC644961 LOC645513 LOC652276 LOC730668 LONP2 LOXHD1 LRFN4 LRRC14 LRRC37A3 LSM14B
MAF1 MAFA MAGED1 MAGOH MANF MAP1LC3B MAP2K1 MAPK8IP3 MAPK9 MAPRE1 MAST3 MCL1 MCRIP2 MDH2 MED23 MED26 MED4 MED9 MEGF8 METTL25B METTL9 MEX3A MFN2 MFSD11 MFSD12
MICOS10 MICOS10-NBL1 MIDN MIEF1 MIMS1 MIR1207 MIR1227 MIR153-1 MIR1537 MIR2861 MIR3190 MIR3191 MIR3656 MIR3939 MIR3960 MIR4437 MIR4461 MIR4479 MIR4519 MIR4651 MIR4674 MIR4727 MIR636 MIR641 MIR663A
MIR760 MLLT10 MLXIPL MMAB MMP23B MOGAT3 MORN1 MPC1 MPLKIP MPV17L2 MRPL12 MRPL20 MRPL21 MRPL34 MRPL36 MRPL4 MRPL41 MRPL43 MRPL48 MRPL55 MRPS34 MRPS7 MRTO4 MSANTD4 MST1
MST1P2 MTCH2 MTERF3 MTFP1 MTFR1L MTG1 MTRES1 MUL1 MVK MZB1 MZT2B NAA20 NADK NARS1 NDRG3 NDUFA1 NDUFA10 NDUFA6 NDUFA9 NDUFAF8 NDUFB10 NDUFB9 NDUFS3 NDUFS6 NDUFS7
NDUFV1 NDUFV3 NELFB NEURL2 NFIC NIPSNAP1 NIPSNAP2 NLRC4 NLRX1 NME3 NOC4L NOM1 NOP16 NOTCH1 NOTCH2NLA NOXA1 NPAS4 NPLOC4 NPRL3 NR2F6 NR3C1 NRSN2 NSFL1C NT5C NTAN1
NTHL1 NUBP2 NUDT16L1 NUDT18 NUDT22 NUDT3 NUDT7 NUDT8 NUFIP1 NUP210 NUP98 NUS1 OAZ1 ODAD1 OGDH OGDHL OPLAH OSBPL2 OVCA2 P2RY8 PABPC4 PANK4 PAOX PAQR4 PAQR8
PARL PARP3 PCBD2 PCGF5 PCID2 PCNT PCSK4 PCYT2 PDCD6 PDE4A PDE8A PDPK1 PDRG1 PDSS1 PEMT PEX10 PEX14 PFDN4 PFKP PFN1 PGAP2 PGLYRP2 PHB2 PHF1 PHF20L1
PHF5A PHF7 PHLDA1 PIAS2 PIGG PIM3 PINK1 PIP5K1C PKM PKP4 PLEKHG1 PLEKHJ1 PLGRKT PLIN3 PLK3 PMS2 PMS2P4 PNKD PNPLA7 POLE POLG POLM POLR2J4 POLR2L POLR3K
POMT1 POR PPIA PPIF PPP1CA PPP1R16B PPP1R17 PPP1R3B PPP2R3B PPP3CC PPTC7 PRDM4 PRELID3B PRICKLE4 PRR35 PRSS27 PSCA PSMD11 PSMD2 PSMD8 PSMG3 PTDSS1 PTPA PTPN7 PXMP2
PYCR2 QTGAL RAB17 RAB5C RAB8A RABEP2 RABGEF1 RABL6 RAC3 RAD1 RALBP1 RALGAPA1 RANBP1 RANBP10 RASGRP2 RBM15B RBM17 RBM38 RBM42 RCE1 RCOR1 RECQL4 REEP6 RELB RER1
RFX2 RGP1 RHOG RHOT2 RIC8A RILP RNF113A RNF123 RNF151 RNF166 RNF207 RNF216P1 RNMT RNPC3 RNPS1 RPL29 RPL38 RPL8 RPN1 RPS19BP1 RPS2 RPS25 RPS7 RRM1 RRN3P1
RRP1 RRP15 RRP9 RSAD1 RSL1D1 S1PR4 SAMD4A SBDS SBDSP1 SCAP SCNN1G SCRIB SDC1 SDHA SDHD SELENOP SEPTIN7P2 SERINC5 SF3A2 SF3A3 SFTPB SFXN4 SGMS1 SH2B1 SHARPIN
SHLD2 SIK1 SIK3 SIPA1 SIRT5 SIRT6 SIX5 SLC12A4 SLC1A5 SLC25A22 SLC25A23 SLC25A39 SLC25A5 SLC25A5-AS1 SLC25A53 SLC25A6 SLC27A1 SLC2A1 SLC33A2 SLC35B2 SLC35C1 SLC35E1 SLC39A3 SLC7A5P2 SLC8B1
SLK SLMO2-ATP5E SLX9 SMARCD2 SMG1 SMPD4 SNAPC5 SNHG12 SNHG7 SNHG9 SNORA16A SNORA17A SNORA17B SNORA44 SNORA61 SNORA78 SNORD59A SNORD59B SNRNP25 SNRPA SNRPB2 SNRPE SNX6 SOD2 SOX12
SPAG9 SPECC1 SPSB3 SRRD SRRM3 SRSF2 SRSF9 SSC4D SSNA1 ST3GAL2 STAG3L4 STARD7 STAU1 STEAP1 STK11 STK25 STN1 STX18 STYXL1 SUGCT SWI5 SYCE3 SYNGR3 SYT7 TACC3
TACO1 TAOK2 TAPBPL TARS3 TATDN1 TBC1D14 TBL3 TCF3 TCIRG1 TEDC1 TEPSIN TEX22 TFAP4 TFEB TGM2 THAP4 TIGD5 TIMCC TIMM10 TIMM13 TIMM29 TIMM50 TIMM8B TIPE1 TKT
TLE5 TM7SF2 TMCO4 TMEM11 TMEM115 TMEM127 TMEM129 TMEM160 TMEM161B TMEM167B TMEM183A TMEM183BP TMEM185B TMEM187 TMEM208 TMEM222 TMEM41A TMSB10 TNFAIP1 TOB2 TOLLIP TOMM22 TOMM5 TOP3B TOR1B
TP53INP2 TPD52L2 TPI1 TPRN TPT1 TRAF2 TRAP1 TRAPPC10 TRAPPC12 TRAPPC2B TRAPPC4 TRIAP1 TRIM47 TRIP4 TRMT2A TRMT61A TRPT1 TSC2 TSEN54 TSNAXIP1 TSPAN4 TSR2 TSSC4 TTC33 TTLL11
TUBA4A TUBA4B TUFM TVP23B TWNK TYMS TYMSOS TYW1 TYW1B UBAC1 UBALD1 UBE2F UBE2F-SCLY UBE2I UBOX5 UBR4 UBXN6 UCKL1 UFSP1 UIMC1 UPP1 UQCRC1 USP1 USP19 USP31
USP35 USP36 USP42 USP5 USP9X VAV2 VCL VDAC1 VEZT VPS28 VPS37B VPS37D VPS9D1 VSIG10L WAS WASH2P WDR24 WDR45B WDR70 WTAP XIST XRCC3 YDJC YIPF2 YWHAE
YY1AP1 ZBED5 ZBTB21 ZBTB40 ZC2HC1C ZC3H10 ZC3H6 ZC3HC1 ZDHHC23 ZDHHC24 ZER1 ZFP14 ZFP3 ZFPL1 ZFYVE21 ZGPAT ZNF141 ZNF165 ZNF211 ZNF273 ZNF276 ZNF282 ZNF286A ZNF302 ZNF33A
ZNF341 ZNF354A ZNF394 ZNF417 ZNF430 ZNF44 ZNF487 ZNF500 ZNF527 ZNF547 ZNF554 ZNF561 ZNF569 ZNF57 ZNF570 ZNF579 ZNF581 ZNF586 ZNF593 ZNF606 ZNF70 ZNF721 ZNF746 ZNF76 ZNF763
ZNF764 ZNF767P ZNF768 ZNF774 ZNF775 ZNF787 ZNF805 ZNF837 ZNF839 ZNF843 ZSWIM6 ZZEF1
